monoatomic ion transport
Dictyostelium discoideum, Gene Ontology annotations

The directed movement of a monoatomic ion into, out of or within a cell, or between cells, by means of some agent such as a transporter or pore. Monatomic ions (also called simple ions) are ions consisting of exactly one atom.

Identifier: GO:0006811
Parent terms: is a transport
Child terms with annotated genes: monoatomic cation transport (131); monoatomic anion transport (12); monoatomic ion transmembrane transport (141)
Aspect: biological process
Evidence codes: IDA direct assay; IEA electronic annotation

Genes annotated directly (3):
- p2xE (hypothetical protein): involved in, IDA PMID:19833731
- p2xB (hypothetical protein): involved in, IDA PMID:19833731
- p2xA (P2X receptor): involved in, IDA (has participant sodium(1+); has participant potassium(1+); has participant ammonium) PMID:19833731

Genes annotated directly: involved in, IEA (5):
- DDB_G0282067 (cation diffusion facilitator family protein)
- sfxn (tricarboxylate carrier family protein)
- DDB_G0284893 (hypothetical protein)
- DDB_G0275169 (hypothetical protein)
- DDB_G0289105 (two-pore calcium channel protein 2)

Further genes annotated to more specific terms (137):
- DDB_G0270160 (hypothetical protein)
- DDB_G0279065 (hypothetical protein)
- cyc1 (cytochrome c1)
- DDB_G0281921 (ZIP zinc transporter protein)
- plc (phosphoinositide-specific phospholipase C)
- clcE (CLC 1/2 family protein)
- zntC (zinc transporter)
- cxdA (cytochrome c oxidase subunit IV)
- patA (P-type ATPase)
- ucr (Rieske iron-sulfur protein)
- DDB_G0273675 (P-type ATPase)
- DDB_G0278609 (hypothetical protein)
- nad7
- porA (hypothetical protein)
- DDB_G0287617 (hypothetical protein)
- commd3 (COMM domain-containing protein 3)
- kcnma1 (calcium-activated BK potassium channel, alpha subunit)
- ndufv1 (NADH dehydrogenase ubiquinone flavoprotein 1)
- DDB_G0286429 (hypothetical protein)
- DDB_G0270422 (hypothetical protein)
- ionA (ATPase, P-type cation exchange, alpha subunit)
- mmgt (TMEM32 family protein)
- vatC (H(+)-transporting ATPase)
- DDB_G0275377 (hypothetical protein)
- DDB_G0289715 (hypothetical protein)
- DDB_G0268074 (hypothetical protein)
- mcfF (mitochondrial substrate carrier family protein)
- DDB_G0291275 (hypothetical protein)
- vatP (vacuolar ATPase proteolipid subunit)
- vatA (vacuolar H+-ATPase A subunit)
- DDB_G0275813 (hypothetical protein)
- DDB_G0287331 (hypothetical protein)
- DDB_G0285545 (hypothetical protein)
- nad4L
- DDB_G0291384 (hypothetical protein)
- cytB
- DDB_G0269864 (hypothetical protein)
- zntD (zinc transporter)
- DDB_G0271672 (ZIP zinc transporter protein)
- vatD-2 (vacuolar ATPase subunit DVA41)
- nramp1 (natural resistance-associated macrophage protein)
- DDB_G0273809 (ZIP family zinc transporter)
- DDB_G0275815 (natural resistance-associated macrophage protein)
- DDB_G0290313 (hypothetical protein)
- p2xD (hypothetical protein)
- patB (P-type ATPase)
- DDB_G0292830 (hypothetical protein)
- DDB_G0268810 (magnesium-translocating P-type ATPase)
- DDB_G0283629 (cation diffusion facilitator family protein)
- DDB_G0269046 (NAD+ transhydrogenase)
- DDB_G0289473 (P-type ATPase)
- DDB_G0270186 (hypothetical protein)
- DDB_G0288055 (K+ potassium transporter)
- DDB_G0289985 (hypothetical protein)
- ndufs7 (NADH dehydrogenase Fe-S protein 7)
- orfR1062 (hypothetical protein)
- DDB_G0292412 (cation transporter)
- DDB_G0284849 (P-type ATPase)
- atp9
- DDB_G0284955 (P-type ATPase)
- DDB_G0272220 (hypothetical protein)
- nad2
- iplA (Ca2+ channel)
- cxgE (cytochrome c oxidase subunit VIIe)
- CAX1 (DUF307 family protein)
- DDB_G0278047 (hypothetical protein)
- DDB_G0287825 (hypothetical protein)
- DDB_G0278675 (hypothetical protein)
- ndufs4 (ETC complex I subunit conserved family protein)
- DDB_G0287959 (hypothetical protein)
- DDB_G0291141 (cation diffusion facilitator family protein)
- nad4
- DDB_G0279183 (P-type ATPase)
- nad9
- DDB_G0272999 (polycystin-2-like protein)
- p80 (endosomal membrane protein)
- atp5b (ATP synthase beta chain, mitochondrial)
- nad6
- DDB_G0282971 (hypothetical protein)
- zntA (zinc transporter)
- DDB_G0274141 (hypothetical protein)
- DDB_G0274331 (vacuolar ATP synthase subunit D)
- DDB_G0286639 (hypothetical protein)
- DDB_G0277253 (MS ion channel domain-containing protein)
- DDB_G0269220 (cytochrome c oxidase subunit VIb)
- nhe1 (Na-H exchanger)
- DDB_G0275951 (hypothetical protein)
- DDB_G0269590 (P-type ATPase)
- vatM (vacuolar ATPase transmembrane subunit)
- ndufs8 (NADH dehydrogenase Fe-S protein 8)
- clcD (CLC 6/7 family protein)
- DDB_G0273235 (P-type ATPase)
- zntB (zinc transporter)
- mcfU (mitochondrial substrate carrier family protein)
- DDB_G0269332 (cation diffusion facilitator family protein)
- potA (calcium-activated BK potassium channel, alpha subunit family protein)
- clcC (CLC 6/7 family protein)
- clcA (CLC 6/7 family protein)
- vatF (vacuolar H+ ATPase F subunit)
- nad11
- DDB_G0289707 (DUF125 family protein)
- DDB_G0282801 (involucrin repeat-containing protein)
- DDB_G0284605 (P-type ATPase)
- DDB_G0281489 (hypothetical protein)
- nad5
- vatH (vacuolar ATP synthase subunit H)
- DDB_G0270104 (hypothetical protein)
- ndufv2 (NADH dehydrogenase)
- DDB_G0268360 (hypothetical protein)
- DDB_G0285587 (hypothetical protein)
- vatE (vacuolar H+-ATPase E subunit)
- clcF (CLC 1/2 family protein)
- cxgS (cytochrome oxidase subunit VIIs)
- p2xC (hypothetical protein)
- DDB_G0281643 (hypothetical protein)
- atox1 (copper transport protein)
- vatB (vacuolar H+ ATPase B subunit)
- nad1
- atp7a (P-type ATPase)
- DDB_G0286043 (hypothetical protein)
- atp1
- mcfE (mitochondrial substrate carrier family protein)
- cox1/2
- vatD-1 (vacuolar ATPase subunit DVA41)
- DDB_G0276663 (hypothetical protein)
- DDB_G0285541 (hypothetical protein)
- DDB_G0290253 (hypothetical protein)
- DDB_G0267924 (Na+/K+ ATPase)
- DDB_G0292478 (hypothetical protein)
- DDB_G0281877 (hypothetical protein)
- nad3
- DDB_G0277971 (vacuolar ATP synthase subunit G)
- cox3
- DDB_G0273091 (ZIP family zinc transporter)
- atp6
- clcB (CLC 6/7 family protein)
- DDB_G0277181 (hypothetical protein)
